# erythrocyte homeostasis

Organism: Rattus norvegicus
Source: Gene Ontology annotations
Aspect: biological process
Evidence codes: ISO sequence orthology

Any process of regulating the production and elimination of erythrocytes within an organism.

Genes annotated directly: acts upstream of or within, ISO (8):
Axl, Bbip1, Bbs4, Gpi, Ireb2, Klf2, Prdx1, Scnn1b

Genes annotated directly: involved in, ISO (5):
Ampd3 Hmox1 Rps24 Rps17 Nckap1l

Further genes annotated to more specific terms (124):
- Jak2 (Janus kinase 2)
- Cdin1 (CDAN1 interacting nuclease 1)
- Bap1 (BRCA1 associated deubiquitinase 1)
- Zbtb7a (zinc finger and BTB domain containing 7A)
- Racgap1 (Rac GTPase-activating protein 1)
- Rb1 (RB transcriptional corepressor 1)
- Mir144 (microRNA 144)
- Slc4a1 (solute carrier family 4 member 1 (Diego blood group))
- Cdan1 (codanin 1)
- Mims2 (mitochondrial inner membrane scaffold 2)
- Rps6 (ribosomal protein S6)
- Bmp4 (bone morphogenetic protein 4)
- Ptpn2 (protein tyrosine phosphatase, non-receptor type 2)
- Glrx5 (glutaredoxin 5)
- Cited2 (Cbp/p300 interacting transactivator with ED-rich tail 2)
- Sfxn1 (sideroflexin 1)
- Tmem14cl1 (transmembrane protein 14C like 1)
- Mir451a (microRNA 451a)
- Rcor1 (REST corepressor 1)
- Hscb (HscB mitochondrial iron-sulfur cluster co-chaperone)
- Smad5 (SMAD family member 5)
- Hba-a1 (hemoglobin alpha, adult chain 1)
- Id2 (inhibitor of DNA binding 2)
- Rac2 (Rac family small GTPase 2)
- Vegfa (vascular endothelial growth factor A)
- Hbz (hemoglobin subunit zeta)
- Hcls1 (hematopoietic cell specific Lyn substrate 1)
- Lyar (Ly1 antibody reactive)
- Med1 (mediator complex subunit 1)
- Ncor1 (nuclear receptor co-repressor 1)
- Slc25a38 (solute carrier family 25, member 38)
- Hmga1 (high mobility group AT-hook 1)
- Srf (serum response factor)
- Blvrb (biliverdin reductase B)
- Ehbp1l1 (EH domain binding protein 1-like 1)
- Cdk5rap3 (CDK5 regulatory subunit associated protein 3)
- Sp3 (Sp3 transcription factor)
- Heatr3 (HEAT repeat containing 3)
- Ank1 (ankyrin 1)
- Rac1 (Rac family small GTPase 1)
- Mir122 (microRNA 122)
- Ercc2 (ERCC excision repair 2, TFIIH core complex helicase subunit)
- Tmem14c (transmembrane protein 14C)
- Hbb-bt (hemoglobin, beta adult t chain)
- Sh2b3 (SH2B adaptor protein 3)
- Etv2 (ETS variant transcription factor 2)
- Kcnq1 (potassium voltage-gated channel subfamily Q member 1)
- Pknox1 (PBX/knotted 1 homeobox 1)
- Rhd (Rh blood group, D antigen)
- Mpig6b (megakaryocyte and platelet inhibitory receptor G6b)
- ENSRNOG00000070249
- Gata3 (GATA binding protein 3)
- L3mbtl3 (L3MBTL histone methyl-lysine binding protein 3)
- Hnrnpu (heterogeneous nuclear ribonucleoprotein U)
- Slc25a40 (solute carrier family 25, member 40)
- Slc11a2 (solute carrier family 11 member 2)
- Abcb10 (ATP binding cassette subfamily B member 10)
- Thra (thyroid hormone receptor alpha)
- Rps14 (ribosomal protein S14)
- Dnase2 (deoxyribonuclease 2, lysosomal)
- Smarca4 (SWI/SNF related BAF chromatin remodeling complex subunit ATPase 4)
- Rhag (Rh-associated glycoprotein)
- Myb (MYB proto-oncogene, transcription factor)
- Hdac6 (histone deacetylase 6)
- Epas1 (endothelial PAS domain protein 1)
- Adgrf4 (adhesion G protein-coupled receptor F4)
- Ahsp (alpha hemoglobin stabilizing protein)
- Tspo2 (translocator protein 2)
- Jmjd6 (jumonji domain containing 6, arginine demethylase and lysine hydroxylase)
- Pla2g10 (phospholipase A2, group X)
- Uba5 (ubiquitin-like modifier activating enzyme 5)
- Dyrk3 (dual specificity tyrosine phosphorylation regulated kinase 3)
- Tgfbr3 (transforming growth factor beta receptor 3)
- Chmp5 (charged multivesicular body protein 5)
- Maea (macrophage erythroblast attacher, E3 ubiquitin ligase)
- Selenow (selenoprotein W)
- Hbbl1 (hemoglobin subunit beta like 1)
- Rps19 (ribosomal protein S19)
- Kmt2e (lysine methyltransferase 2E)
- Lyn (LYN proto-oncogene, Src family tyrosine kinase)
- Alas2 (5'-aminolevulinate synthase 2)
- Kit (KIT proto-oncogene receptor tyrosine kinase)
- Hbb-b1 (hemoglobin, beta adult major chain)
- Slc25a5 (solute carrier family 25 member 5)
- Fech (ferrochelatase)
- Gata1 (GATA binding protein 1)
- Hbb-b2 (hemoglobin, beta adult minor chain)
- Atp5if1 (ATP synthase inhibitory factor subunit 1)
- Hemgn (hemogen)
- Add1 (adducin 1)
- Sp1 (Sp1 transcription factor)
- G6pd (glucose-6-phosphate dehydrogenase)
- Acin1 (apoptotic chromatin condensation inducer 1)
- Epo (erythropoietin)
- Tmod3 (tropomodulin 3)
- Diaph3 (diaphanous-related formin 3)
- Spi1 (Spi-1 proto-oncogene)
- Dmtn (dematin actin binding protein)
- Nemp1 (nuclear envelope integral membrane protein 1)
- Tcea1 (transcription elongation factor A1)
- Casp3 (caspase 3)
- Bpgm (bisphosphoglycerate mutase)
- Tal1 (TAL bHLH transcription factor 1, erythroid differentiation factor)
- Ikzf1 (IKAROS family zinc finger 1)
- Nfe2l1 (NFE2 like bZIP transcription factor 1)
- Ufl1 (Ufm1-specific ligase 1)
- Bcl6 (BCL6, transcription repressor)
- Exoc6 (exocyst complex component 6)
- Trim10 (tripartite motif-containing 10)
- Adgrf5 (adhesion G protein-coupled receptor F5)
- Cebpg (CCAAT/enhancer binding protein gamma)
- Flvcr1 (FLVCR choline and heme transporter 1)
- Zfpm1 (zinc finger protein, multitype 1)
- Hba-a2 (hemoglobin alpha, adult chain 2)
- Plek2 (pleckstrin 2)
- Klf1 (KLF transcription factor 1)
- Arid4a (AT-rich interaction domain 4A)
- Sox6 (SRY-box transcription factor 6)
- Mfhas1 (multifunctional ROCO family signaling regulator 1)
- Slc1a5 (solute carrier family 1 member 5)
- Adar (adenosine deaminase, RNA-specific)
- Vps13a (vacuolar protein sorting 13 homolog A)
- Mb (myoglobin)
- Hspa9 (heat shock protein family A (Hsp70) member 9)

Identifier: GO:0034101
Synonyms: RBC homeostasis; red blood cell homeostasis
Parent terms: is a myeloid cell homeostasis
Child terms with annotated genes: erythrocyte differentiation (126)
